Set: paracentral lobule, anterior part, left, superior bank of gyrus
Species: Homo sapiens
Database: Harmonizome dataset Allen Brain Atlas Adult Human Brain Tissue Gene Expression Profiles
Set type: tissue
Association: gene-tissue associations by differential expression of gene across tissues
Measurement: gene expression by microarray

High expression (84):
CSN1S1 TDO2 SH2D1B GPR20 LINC00545 TMT1B DPY19L1 CCDC25 VSTM1 ASGR2 TRAF3 FAM24A LCP2 LOC728327 BICDL2 LOC645181 ANKRD62 RILP SMYD2 VPS13D SLC25A25 LOC650157 PPIAL4G LOC643997 UGP2
ITGB1BP1 SEC16B KCNJ8 MYO5BP2 VILL DPP4 HAUS7 ARHGAP25 LAIR2 PNKD CHCHD4 LOC100130264 COX4I1 SIK2 SAP30L DLD CYCS LOC131055 CIDEA BCL7B DUXAP10 CAMK2G STAC2 HES6 MUCL1
LOC729313 CCDC149 ST3GAL1 PGPEP1L GLRX2 E2F1 CLSTN2 SACK1D MGST3 ETV5 LUZP1 SNRNP25 MRPS22 LGALS2 TMEM183A TMEM70 RPF2 GNA14 LAMA2 TOMM22 NDUFAF5 LOC729739 LOC402644 PGAM4 PPIAP31
THEMIS TAX1BP1 COXFA4 CD163L1 UBR3 CDC37 WDR41 OSBPL3 ARL4D

Low expression (70):
PEX1 PGM5-AS1 TMEM168 NXF2 PKNOX1 POGLUT3 SLC52A2 CNNM3 TRAIP GINS4 CITED4 PABPC1 BCL2L10 H2AC25 NXF5 CCDC102A PFN4 MATN2 ERBB2 ZNF613 IL16 ZNF174 C19orf44 SLC6A16 MXRA8
PRPF40A ASPN ZNF311 THSD7A SAMD11 IGHG4 MED14 OGN ABCG1 MFAP4 ITIH2 TCF7L1 MS4A6E MYOM1 CASP9 ZFP62 ACACB ARB2A SPRYD4 H2AC13 RFX2 FBXL3 AIM2 SLC16A9 SCUBE2
ADAM12 ZNF572 MARVELD1 ZNF683 TMA7 SUCO CLDN23 FBXW8 TEAD1 OBSCN DBF4B SHCBP1 SMCP WDFY2 ARSD INVS UTP23 PAK4 ZNF521 BATF
